Organism: Homo sapiens
Source: Harmonizome dataset GO Biological Process Annotations
Set type: biological process
Association: gene-biological process associations from curated gene annotations
Measurement: association by literature curation

Genes (27):
ARHGEF10 SPICE1 XIAP NLRC4 CENPE NEK2 FLNA MYBL2 RHOA KIF11 NDC80 SEH1L BIRC7 KIF2A BIRC2 KIF3B BIRC3 CHAMP1 OFD1 MAP9 NAIP BIRC5 CHEK2 RB1 BIRC8
KIFC1 RAB11A

Gene list: microtubule cytoskeleton organization involved in mitosis
Any microtubule cytoskeleton organization that is involved in mitosis. (Gene Ontology, GO_1902850)
Link: http://amigo.geneontology.org/amigo/term/GO:1902850
